# cellular response to extracellular stimulus (GO:0031668)

Organism: Mus musculus
Source: miEAA, GO Annotations indirect mature

microRNAs (62):
- mmu-miR-199a-3p
- mmu-miR-466m-5p
- mmu-miR-466h-5p
- mmu-miR-3072-3p
- mmu-miR-466d-5p
- mmu-miR-669m-5p
- mmu-miR-449a-3p
- mmu-miR-34b-5p
- mmu-miR-24-3p
- mmu-miR-466n-5p
- mmu-miR-362-3p
- mmu-miR-291b-3p
- mmu-miR-1306-5p
- mmu-miR-302d-3p
- mmu-miR-1930-5p
- mmu-miR-1199-5p
- mmu-miR-3064-5p
- mmu-miR-301b-3p
- mmu-miR-155-5p
- mmu-miR-181a-5p
- mmu-miR-542-3p
- mmu-miR-448-3p
- mmu-miR-466k
- mmu-miR-5135
- mmu-miR-297b-5p
- mmu-miR-3089-5p
- mmu-miR-669j
- mmu-miR-669i
- mmu-miR-149-5p
- mmu-miR-7b-5p
- mmu-miR-122-5p
- mmu-miR-3100-3p
- mmu-miR-466j
- mmu-miR-291a-3p
- mmu-miR-145a-5p
- mmu-miR-143-5p
- mmu-miR-329-3p
- mmu-miR-297a-5p
- mmu-miR-199b-3p
- mmu-miR-335-3p
- mmu-miR-466i-5p
- mmu-miR-3473c
- mmu-miR-294-3p
- mmu-miR-132-3p
- mmu-miR-340-5p
- mmu-miR-377-3p
- mmu-miR-5101
- mmu-miR-466l-5p
- mmu-miR-758-3p
- mmu-miR-471-3p
- mmu-miR-488-3p
- mmu-miR-10b-5p
- mmu-miR-295-3p
- mmu-miR-343
- mmu-miR-216b-5p
- mmu-miR-19b-3p
- mmu-miR-1195
- mmu-miR-297c-5p
- mmu-miR-1896
- mmu-miR-3085-3p
- mmu-miR-760-3p
- mmu-miR-34b-3p
